Set: neuropeptide signaling pathway (GO:0007218)
Species: Caenorhabditis elegans
Database: WormEnrichr library GO Biological Process AutoRIF Predicted zscore
Set type: genes predicted for the term from their co-expression with genes already linked to it

Genes (200):
aat-5, abts-3, acy-2, aex-3, aexr-3, amt-3, apt-9, arcp-1, arrd-17, C03H5.6, C26D10.6, cab-1, cah-2, cah-6, cal-4, camt-1, ccb-1, cdka-1, cest-19, cha-1, cho-1, ckr-2, clh-2, clip-1, cmk-1,
cpna-5, daf-37, dgk-5, DH11.5, dmsr-1, dmsr-8, dop-1, dop-2, dop-3, dop-5, drn-1, eat-4, egl-21, egl-8, exp-2, F10E7.9, F19C6.3, F20A1.4, F20D6.8, F21D12.3, F28E10.1, F32B5.7, F54C9.7, F54G2.1, F58H1.7,
flp-1, flp-12, flp-14, flp-15, flp-18, flp-19, flp-7, flp-9, frm-8, frpr-9, gar-1, gar-2, gbb-1, gbb-2, glb-24, glb-25, glc-3, glr-5, gpa-3, gpa-7, gpcp-1, H01G02.3, H10E21.5, hif-1, ida-1,
ilcr-1, inx-1, jip-1, jnk-1, K02F2.5, K05F1.6, K09E4.4, kcc-2, kcnl-1, kcnl-2, kcnl-3, kin-1, kvs-3, lec-3, lev-10, lgc-39, lgc-56, lgc-58, lge-1, lim-9, lite-1, madd-4, marc-5, mec-1, mec-18,
mfsd-6, mgl-3, mpz-1, nca-2, ncx-4, nep-11, nep-21, nep-26, nhr-1, nlp-1, nlp-13, nlp-14, nlp-18, nlp-55, nlp-8, nlp-99, npr-16, npr-18, npr-2, npr-29, npr-3, npr-7, nrsn-1, nrx-1, nssp-60,
nssp-70, nssp-80, olrn-1, pde-1, pde-3, pde-4, pdf-1, pdf-2, pdfr-1, pghm-1, pitp-1, plc-1, pll-1, prhg-1, ptl-1, qui-1, R13H4.5, rab-3, rbf-1, rga-6, rgs-6, rpy-1, saeg-1, sbt-1, scd-2,
seb-3, shk-1, shl-1, sipa-1, slo-2, snt-3, snt-4, sol-1, srsy-2, ssr-2, sue-1, sul-2, syd-1, T07F12.4, T09B9.3, T12A7.2, T28D6.5, tag-180, tax-6, tbc-16, tbc-8, tom-1, tpa-1, trk-1, trp-2,
twk-17, tyra-3, unc-1, unc-10, unc-103, unc-104, unc-13, unc-14, unc-18, unc-2, unc-25, unc-36, unc-41, unc-43, unc-58, unc-7, unc-77, unc-79, unc-80, unc-9, VM106R.1, W05H12.1, ZC581.9, zig-5, ZK265.7
